Organism: Homo sapiens
Source: DSigDB
Evidence: Therapeutic Target Database

Inhibitor (4):
RHO, PRKCQ, PDPK1, PYGM

Compound: Dexfosfoserine
